cell wall organization
Arabidopsis thaliana, Gene Ontology annotations

A process that results in the assembly, arrangement of constituent parts, or disassembly of the cell wall, the rigid or semi-rigid envelope lying outside the cell membrane of plant, fungal and most prokaryotic cells, maintaining their shape and protecting them from osmotic lysis.

Identifier: GO:0071555
Synonyms: cell wall organisation; cell wall organisation in other organism; cell wall organization at cellular level; cell wall organization in other organism; cellular cell wall organisation; cellular cell wall organization
Parent terms: is a external encapsulating structure organization; is a cell wall organization or biogenesis
Child terms with annotated genes: plant-type cell wall organization (220); cell wall modification (231); cell wall disassembly (3); cell wall assembly (21); cell wall repair (1)
Aspect: biological process
Further genes annotated only to more specific terms: 332
Evidence codes: IBA biological aspect of ancestor; IEA electronic annotation; IMP mutant phenotype

Genes annotated directly (16):
- HPT1 (homogentisate phytyltransferase 1): acts upstream of or within, IMP PMID:18314499
- CSLC5 (Cellulose-synthase-like C5): involved in, IMP PMID:32737163; IEA
- COBL10 (COBRA-like protein 10 precursor): involved in, IMP PMID:23384085
- CSLC04 (Cellulose-synthase-like C4): involved in, IMP PMID:32737163; IEA
- FLS2: involved in, IEA
- GN (sec7 domain-containing protein): acts upstream of or within, IMP PMID:11090208
- AT2G46930 (Pectinacetylesterase family protein): acts upstream of or within, IMP PMID:25115560 | involved in, IBA
- IMPA-1 (importin alpha isoform 1): involved in, IMP PMID:37676567
- AT5G23870 (Pectinacetylesterase family protein): acts upstream of or within, IMP PMID:25115560 | involved in, IBA
- ATCSLC08 (Glycosyl transferase family 2 protein): involved in, IMP PMID:32737163; IEA
- IMPA-2 (importin alpha isoform 2): involved in, IMP PMID:37676567
- CSLC12 (Cellulose-synthase-like C12): involved in, IMP PMID:32737163; IEA
- CSLC6 (Cellulose-synthase-like C6): involved in, IMP PMID:32737163; IEA
- GAUT12 (galacturonosyltransferase 12): acts upstream of or within, IMP PMID:17237350 | involved in, IBA
- G2484-1 (G2484-1 protein): involved in, IMP PMID:37676567
- COBL11 (COBRA-like protein 11 precursor): involved in, IMP PMID:23384085

Genes annotated directly: involved in, IBA (9):
AT1G09550, AT1G57590, AT3G05910, AT3G62060, AT4G19410, AT4G19420, AT5G26670, AT5G45280, TRANS11
